Organism: Danio rerio
Source: Alliance of Genome Resources disease annotations
Evidence codes: IEA electronic annotation

Associated genes (20):
- abcc9 (ATP binding cassette subfamily C member 9): implicated via orthology, IEA based on ABCC9 (Hsa)
- cmlc1 (cardiac myosin light chain-1): implicated via orthology, IEA based on MYL4 (Hsa)
- gata5 (GATA binding protein 5): implicated via orthology, IEA based on GATA5 (Hsa)
- gja5a (gap junction protein, alpha 5a): implicated via orthology, IEA based on GJA5 (Hsa)
- gja5b (gap junction protein, alpha 5b): implicated via orthology, IEA based on GJA5 (Hsa)
- kcnj2a (potassium inwardly rectifying channel subfamily J member 2a): implicated via orthology, IEA based on KCNJ2 (Hsa)
- kcnj2b (potassium inwardly rectifying channel subfamily J member 2b): implicated via orthology, IEA based on KCNJ2 (Hsa)
- kcnq1.1 (potassium voltage-gated channel subfamily Q member 1, tandem duplicate 1): implicated via orthology, IEA based on KCNQ1 (Hsa)
- kcnq1.2 (potassium voltage-gated channel, KQT-like subfamily, member 1.2): implicated via orthology, IEA based on KCNQ1 (Hsa)
- myl4 (myosin, light chain 4, alkali; atrial, embryonic): implicated via orthology, IEA based on MYL4 (Hsa)
- nkx2.7 (NK2 transcription factor related 7): implicated via orthology, IEA based on NKX2-6 (Hsa)
- nppa (natriuretic peptide A): implicated via orthology, IEA based on NPPA (Hsa)
- nup155 (nucleoporin 155): implicated via orthology, IEA based on NUP155 (Hsa)
- scn1ba (sodium channel, voltage-gated, type I, beta a): implicated via orthology, IEA based on SCN1B (Hsa)
- scn1bb (sodium channel, voltage-gated, type I, beta b): implicated via orthology, IEA based on SCN1B (Hsa)
- scn2b (sodium channel, voltage-gated, type II, beta): implicated via orthology, IEA based on SCN2B (Hsa)
- scn5lab (sodium channel, voltage gated, type V-like, alpha b): implicated via orthology, IEA based on SCN5A (Hsa)
- si:ch211-225p5.8 (si:ch211-225p5.8): implicated via orthology, IEA based on SCN1B (Hsa)
- zfhx3a (zinc finger homeobox 3a): implicated via orthology, IEA based on ZFHX3 (Hsa)
- zfhx3b (zinc finger homeobox 3b): implicated via orthology, IEA based on ZFHX3 (Hsa)

Further genes annotated to more specific terms (1):
- scn3b (sodium channel, voltage-gated, type III, beta)

Disease: familial atrial fibrillation
An atrial fibrillation that has material basis in autosomal dominant inheritance of the familial atrial fibrillation (ATFB) genes.
Identifier: DOID:0050650
Synonyms: ATFB; familial atrial fibrillations
Parent terms: is a atrial fibrillation
Child terms with annotated genes: Brugada syndrome 7 (1)
